Set: Classical Lissencephaly
Species: Homo sapiens
Database: Harmonizome dataset DisGeNET Gene-Disease Associations
Link: https://www.disgenet.org/browser/0/1/0/C0431375
Set type: disease
Association: gene-disease associations curated from genetic association studies
Measurement: genetic association by data aggregation from genome-wide association and other genetic association studies

Genes (25):
ADCY3, ARX, BICD2, CAV1, CDK5, CHRNB2, CLCN4, CLCN5, COMT, DCX, DDC, DISC1, DYNC1I1, GRB2, KIF2A, KIF5A, MAPRE1, MNT, NDE1, NUMA1, PAFAH1B1, PROM1, TUBA1A, TUBB2B, VLDLR
